Organism: Canis lupus familiaris
Source: Gene Ontology annotations
Aspect: biological process
Evidence codes: IEA electronic annotation

Genes annotated directly (1):
- PKD2L1 (polycystin 2 like 1, transient receptor potential cation channel): involved in, IEA

Further genes annotated to more specific terms (3):
ATP2B4 PKD2 PLEC

GO term: response to water
Any process that results in a change in state or activity of a cell or an organism (in terms of movement, secretion, enzyme production, gene expression, etc.) as a result of a stimulus reflecting the presence, absence, or concentration of water.
Identifier: GO:0009415
Synonyms: response to water stimulus
Parent terms: is a response to acid chemical; is a response to abiotic stimulus; is a response to oxygen-containing compound
Child terms with annotated genes: response to hydrostatic pressure (3); cellular response to water stimulus (2)
